# fusion of virus membrane with host endosome membrane

Organism: Homo sapiens
Source: Gene Ontology annotations
Aspect: biological process
Evidence codes: IDA direct assay

Fusion of a virus membrane with a host endosome membrane. Occurs after internalization of the virus through the endosomal pathway, and results in release of the virus contents into the cell.

Genes annotated directly (1):
- CTSL (cathepsin L): involved in, IDA PMID:16081529; IDA PMID:18562523

Identifier: GO:0039654
Synonyms: fusion of virus membrane with host endosomal membrane
Parent terms: is a membrane fusion involved in viral entry into host cell
